response to exogenous dsRNA
Homo sapiens, Harmonizome dataset GO Biological Process Annotations 2023

Any process that results in a change in state or activity of a cell or an organism (in terms of movement, secretion, enzyme production, gene expression, etc.) as a result of an exogenous double-stranded RNA stimulus. (Gene Ontology, GO_0043330)

Link: http://amigo.geneontology.org/amigo/term/GO_0043330
Set type: biological process
Association: gene-biological process associations from curated gene annotations
Measurement: association by literature curation

Genes (36):
- CAV1 (caveolin 1)
- CGAS (cyclic GMP-AMP synthase)
- COLEC12 (collectin subfamily member 12)
- DHX9 (DExH-box helicase 9)
- FLOT1 (flotillin 1)
- IFIH1 (interferon induced with helicase C domain 1)
- IFIT1 (interferon induced protein with tetratricopeptide repeats 1)
- IFNA1 (interferon alpha 1)
- IFNA10 (interferon alpha 10)
- IFNA14 (interferon alpha 14)
- IFNA16 (interferon alpha 16)
- IFNA17 (interferon alpha 17)
- IFNA2 (interferon alpha 2)
- IFNA21 (interferon alpha 21)
- IFNA4 (interferon alpha 4)
- IFNA5 (interferon alpha 5)
- IFNA6 (interferon alpha 6)
- IFNA7 (interferon alpha 7)
- IFNA8 (interferon alpha 8)
- IFNB1 (interferon beta 1)
- IFNE (interferon epsilon)
- IFNK (interferon kappa)
- IFNW1 (interferon omega 1)
- IRAK3 (interleukin 1 receptor associated kinase 3)
- MAVS (mitochondrial antiviral signaling protein)
- MUL1 (mitochondrial E3 ubiquitin protein ligase 1)
- PQBP1 (polyglutamine binding protein 1)
- RALB (RAS like proto-oncogene B)
- RFTN1 (raftlin, lipid raft linker 1)
- RIGI (RNA sensor RIG-I)
- SLC3A2 (solute carrier family 3 member 2)
- STING1 (stimulator of interferon response cGAMP interactor 1)
- TICAM1 (TIR domain containing adaptor molecule 1)
- TICAM2 (TIR domain containing adaptor molecule 2)
- TLR3 (toll like receptor 3)
- ZCCHC3 (zinc finger CCHC-type containing 3)
